Relations of Homo sapiens CECR2 in curated interaction databases, through Pathway Commons

CECR2 interacts with AKAP8 (BioGRID) [PMID 31753913]; ALPL (BioGRID) [PMID 31753913]; BCR (BioGRID) [PMID 31753913]; C1orf50 (BioGRID) [PMID 31753913]; CUL7 (BioGRID) [PMID 31753913]; CYLD (BioGRID) [PMID 31753913]; DBT (BioGRID) [PMID 31753913]; DNASE2B (BioGRID) [PMID 31753913]; ELF3 (BioGRID) [PMID 31753913]; EML5 (BioGRID) [PMID 31753913]; EWSR1 (BioGRID) [PMID 24999758]; EZH2 (BioGRID) [PMID 27634302]; FMR1 (BioGRID) [PMID 31753913]; FXR1 (BioGRID) [PMID 31753913]; FXR2 (BioGRID) [PMID 31753913]; ITM2C (BioGRID) [PMID 31753913]; KPNA1 (BioGRID) [PMID 33961781]; LIMK2 (BioGRID) [PMID 31753913]; LRPPRC (BioGRID) [PMID 11827465]; MLKL (BioGRID) [PMID 31753913]; NANOG (BioGRID) [PMID 26687479]; NEXN (IntAct/BioGRID) [PMID 30021884]; NUCKS1 (BioGRID) [PMID 35271311]; OBSL1 (BioGRID) [PMID 31753913]; PARP1 (BioGRID) [PMID 35271311].
CECR2 interacts with PHIP (BioGRID) [PMID 31753913]; PKP2 (BioGRID) [PMID 31753913]; PLCXD1 (BioGRID) [PMID 31753913]; PRRC2B (BioGRID) [PMID 31753913]; SEMG1 (BioGRID) [PMID 31753913]; SETD2 (BioGRID) [PMID 31753913]; SLC16A11 (IntAct) [PMID 28666119]; SMARCA1 (IntAct/BioGRID) [PMID 15640247, 31753913, 35271311]; SMARCA5 (BioGRID) [PMID 22154806, 31753913, 35271311]; SOX7 (IntAct) [PMID 35016035]; SUZ12 (BioGRID) [PMID 27634302]; TLE3 (BioGRID) [PMID 37689310]; TP53 (BioGRID) [PMID 31753913]; TRAF7 (BioGRID) [PMID 31753913]; TRIP6 (BioGRID) [PMID 31753913]; WEE1 (BioGRID) [PMID 31753913]; ZNF318 (BioGRID) [PMID 31753913]; ZNF768 (BioGRID) [PMID 31753913].
CECR2 is in a complex with SMARCA1 (IntAct/CORUM) [PMID 14681455, 15640247].